Organism: Homo sapiens
Source: Gene Ontology annotations
Aspect: molecular function
Evidence codes: IDA direct assay; IEA electronic annotation; IGI genetic interaction; IMP mutant phenotype

Genes annotated directly (3):
- FBXW7 (F-box and WD repeat domain containing 7): enables, IDA (has input PRKN) PMID:12628165
- UBE2L3 (ubiquitin conjugating enzyme E2 L3): enables, IGI with FBXW7 (has input PRKN) PMID:12628165
- UBE2N (ubiquitin conjugating enzyme E2 N): enables, IMP PMID:17349954

Genes annotated directly: enables, IEA (6):
CDC20 RING1 CDC20B FZR1 BMI1 CBX8

Further genes annotated to more specific terms (9):
TRIB3, CDKN1B, PIN1, ENTREP1, RBCK1, PTEN, SKP1, BTRC, PEX12

GO term: ubiquitin-protein transferase activator activity
Binds to and increases the activity of a ubiquitin-protein transferase.
Identifier: GO:0097027
Parent terms: is a enzyme activator activity; is a ubiquitin-protein transferase regulator activity
Child terms with annotated genes: ubiquitin ligase activator activity (12)
